Organism: Mus musculus
Source: miEAA, miRWalk GO mature

microRNAs (1):
mmu-miR-501-3p

microRNA set: GO0072341 modified amino acid binding
